LINC02499
Homo sapiens, Enrichr library lncHUB lncRNA Co-Expression

Set type: genes whose expression correlates most with the named gene across public RNA-seq samples
Resource: https://amp.pharm.mssm.edu/lnchub/

Genes (100):
A1BG, A1CF, AADAC, ABCC6, ABCG5, ABCG8, ACOT12, ACSM5, ADH1A, ADH4, ADH6, AFM, AGXT, AKR1D1, ALB, ANG, ANGPTL3, APOA5, APOB, APOH, ASGR1, ASGR2, C5, C6, C8A,
C8B, CFHR1, CFHR2, CPB2, CPN2, CYP2C8, CYP2C9, CYP4A22, CYP4F2, CYP8B1, DAO, DPYS, F11, F12, F13B, F2, F7, F9, FETUB, FTCD, GBP7, GC, GCKR, GLYCTK, GYS2,
HAO1, HJV, HPX, HSD17B6, INHBC, ITIH1, ITIH4, KLKB1, LEAP2, LPA, MASP2, MAT1A, MBL2, MST1, OTC, PGLYRP2, PIPOX, PKLR, PLG, PLGLB1, PLGLB2, PON1, PROC, PROZ, RDH16,
SAA4, SARDH, SERPINA10, SERPINA11, SERPINA4, SERPINC1, SERPIND1, SERPINF2, SLC10A1, SLC13A5, SLC17A2, SLC22A1, SLC22A25, SLC22A7, SLC27A5, SLC2A2, SLC30A10, SLC38A3, SLC38A4, SLCO1B1, TFR2, TTPA, UGT2B10, UGT2B15, UPB1
